# methylmalonic aciduria, cobalamin-related pathway

Organism: Homo sapiens
Source: Rat Genome Database Pathway Ontology annotations
Evidence codes: EXP inferred from experiment

A form of methylmalonic aciduria disease pathway involving cobalamin (vitamin B12) in the methionine and homocysteine metabolic pathways.

Genes annotated directly: EXP from SMPDB (19):
BCKDHA MCEE PCCA PCCB LDHAL6B MLYCD DBT HIBCH ACACA ABAT ACAT1 ALDH6A1 DLD MMUT BCKDHB ECHS1 ACADM ACSS1 ACSS3

Identifier: PW:0001811
Synonyms: methylmalonic aciduria, cobalamin-related disease pathway; methylmalonic aciduria, cobalamin-related, disease pathway
Parent terms: is a methylmalonic acidemia pathway
